Organism: Gallus gallus
Source: Gene Ontology annotations
Aspect: molecular function
Evidence codes: IBA biological aspect of ancestor; IEA electronic annotation

Genes annotated directly: enables, IEA; IBA (10):
A0A8V0Z941, GUCY1A2, GUCY1A3, GUCY1B3, GUCY1B4, GUCY2C, GUCY2D, LOC107055115, LOC431640, NPR2

GO term: guanylate cyclase activity
Catalysis of the reaction: GTP = 3',5'-cyclic GMP + diphosphate.
Identifier: GO:0004383
Synonyms: guanylyl cyclase activity
Parent terms: is a cyclase activity; is a phosphorus-oxygen lyase activity
